Organism: Schizosaccharomyces pombe
Source: Gene Ontology annotations
Aspect: cellular component
Evidence codes: IDA direct assay

Genes annotated directly (1):
- ask1 (DASH complex subunit Ask1): is active in, IDA (existence overlaps mitotic metaphase) PMID:18256284; IDA (existence overlaps mitotic anaphase) PMID:18256284

GO term: mitotic spindle kinetochore microtubule
Any of the mitotic spindle microtubules that attach to the kinetochores of chromosomes by their plus ends, and maneuver the chromosomes during mitotic chromosome segregation.
Identifier: GO:1990941
Parent terms: is a kinetochore microtubule; is a mitotic spindle microtubule
